dopamine catabolic process
Mus musculus, Gene Ontology annotations

The chemical reactions and pathways resulting in the breakdown of dopamine, a catecholamine neurotransmitter and a metabolic precursor of noradrenaline and adrenaline.

Identifier: GO:0042420
Synonyms: dopamine breakdown; dopamine catabolism; dopamine degradation
Parent terms: is a dopamine metabolic process; is a catecholamine catabolic process
Aspect: biological process
Evidence codes: IBA biological aspect of ancestor; IDA direct assay; IEA electronic annotation; IMP mutant phenotype; ISO sequence orthology; ISS sequence or structural similarity

Genes annotated directly (6):
- Aldh2 (aldehyde dehydrogenase 2, mitochondrial): involved in, IEA; ISO
- Comt (catechol-O-methyltransferase): acts upstream of or within, IDA PMID:9520487
- Dbh (dopamine beta hydroxylase): acts upstream of or within, IMP PMID:10051631 | involved in, IMP PMID:27148966; IMP PMID:7715704; ISS; IBA; 2 more
- Maoa (monoamine oxidase A): acts upstream of or within, IDA PMID:9520487
- Slc6a3 (solute carrier family 6 (neurotransmitter transporter, dopamine), member 3): acts upstream of or within, IMP PMID:9520487
- Sult1a1 (sulfotransferase family 1A, phenol-preferring, member 1): involved in, ISS
